Gene list: L-Proline (HMDB00162)
Species: Homo sapiens
Database: Enrichr library HMDB Metabolites
Set type: enzymes and proteins linked to a metabolite
Resource: http://www.hmdb.ca/downloads

Genes (25):
PPIA, SLC6A7, LAP3, PPIB, L3HYPDH, P3H3, EGLN2, EGLN3, P4HTM, P4HA3, PYCR2, P3H1, PRODH, PPIF, PYCR1, P3H2, PYCR3, P4HA1, PPIH, EPRS1, PPIG, PARS2, EGLN1, TRPM1, P4HA2
